Set: TG(22:0/18:4(6Z,9Z,12Z,15Z)/20:3(5Z,8Z,11Z))
Species: Homo sapiens
Database: Harmonizome dataset HMDB Metabolites of Enzymes
Link: http://www.hmdb.ca/metabolites/HMDB46863
Set type: metabolite
Association: protein-metabolite associations by manual literature curation
Measurement: association by literature curation

Genes (34):
APOA1, APOA4, APOA5, APOB, APOC3, APOE, CD36, CEL, CES1, CETP, CPT1A, CPT1B, CPT2, DGAT1, DGAT2, LIPA, LIPC, LIPE, LIPF, LIPG, LPL, MGLL, MOGAT1, MOGAT2, MOGAT3,
MTTP, P4HB, PLB1, PNLIP, PNLIPRP1, PNLIPRP2, PNPLA3, PNPLA4, SLC27A1
